# Sox2 (SRY (sex determining region Y)-box 2) (part 7 of 8)

Organism: Mus musculus
Source: UniBind robust binding sites
Method: ChIP-seq peaks with a well-placed motif match, within 1000 bases of a transcription start site; from most of the collection's experiments

Genes with a site, most supported first, continued:
Taar8b, Gm15271, Enpp1, ENSMUSG00000111970, ENSMUSG00000112803, Gm47930, ENSMUSG00000112804, Lama2, Gm22811, Echdc1, ENSMUSG00000110830, ENSMUSG00000096841, ENSMUSG00000094452, Gm48862, Gm5422, Gm47687, Nkain2, Gm47831, Gm47844, Calhm4, Gm47445, ENSMUSG00000111876, Gm47485, Gm47508, Frk,
ENSMUSG00000111358, Rev3l, Gm48839, Slc60a2a, Gm25613, Slc16a10, ENSMUSG00000038491, Ddo, Gm47473, Armc2, 1700016J18Rik, Pdss2, Gm22503, ENSMUSG00000088280, Gm48130, Sim1, ENSMUSG00000112212, Gm48786, Gm48787, Gprc6a, Rfx6, Vgll2, Gm6627, Gm26741, Slc35f1,
Gm47622, Cep85l, Gm47641, Gm47737, Man1a, Gm16998, Msl3l2, ENSMUSG00000112191, LOC100504180, Gm23223, Oit3, Mcu, Gm17148, Pldi, ENSMUSG00000104762, Adamts14, ENSMUSG00000112710, Aifm2, ENSMUSG00000105203, Mir7215, ENSMUSG00000088674, Dna2, Rufy2, Gm16143, Pbld1,
ENSMUSG00000062561, Gm32515, 4930521O17Rik, Gm33130, Ccdc6, Mrln, Gm48022, ENSMUSG00000112566, Rsph14, Gm40692, Gm47744, Gm5134, S100b, Gm35721, Col18a1, Pofut2, Gm10941, Krtap10-28, Dnmt3l, ENSMUSG00000112652, Syde1, Tektl1, Or7a36, Or7a41, Plppr3,
Kiss1r, R3hdm4, Arhgap45, Polr2e, Atp5f1d, ENSMUSG00000104429, Atp8b3, Klf16, Sf3a2, Plekhj1, ENSMUSG00000083808, Gm16104, Nfic, Gna11, Ankrd24, Gm10778, ENSMUSG00000111985, Gm1553, Hcfc2, Gm47561, 1700028I16Rik, Eid3, ENSMUSG00000112084, Gm47170, Washc4,
1500009L16Rik, Gm47247, Gm37908, ENSMUSG00000111478, Fhl4, Tmem263, Cry1, Gm38575, Gm47362, Gm47363, 4930486F22Rik, Ascl1, Dram1, ENSMUSG00000111919, Gm48144, Scyl2, 1500026H17Rik, Bltp3b, Gm47591, Gm47084, ENSMUSG00000098664, Gm18043, Gm25884, Gm49783, Hal,
Gm47156, ENSMUSG00000090159, Ntrn4it1, Usp44, Metap2, ENSMUSG00000065296, Mir7211, Gm48657, Nudt4, ENSMUSG00000089618, Gm47669, Gm47708, ENSMUSG00000094523, Gm48521, Gm33981, Lum, 4930525C09Rik, Gm48768, ENSMUSG00000090665, Gm17870, Kitl, Rlig1, Rassf9, Alx1, Gm25376,
Ccdc59, Mettl25, Gm48377, Rps15a-ps1, Gm29674, Ptprq, Gm36283, ENSMUSG00000088554, Gm48851, Gm37189, Gm20758, Glipr1l1, Glipr1l2, Gm38333, ENSMUSG00000112822, Taf7l2, Kcnmb4, Myrfl, ENSMUSG00000112627, Gm48903, Cpm, ENSMUSG00000112458, 4933411E08Rik, ENSMUSG00000104443, Tmbim4,
Llph, 1700006J14Rik, Msrb3, ENSMUSG00000086522, Gm10741, Gm48435, Gm18730, Gm35696, Rxylt1, Sros1, Gm47582, Mon2, Slc16a7, Lrig3, Gm9111, Gm24179, Gm23664, ENSMUSG00000092593, Gm47200, Inhbc, Sdr9c7, Prim1, Stat2, Rdh5, Or10p22,
Or6c8, Or6c5c, Or6c3, Or6c66b, Or6c216, Or10u4, Or6c69c, Or9k7, Neurod4, Vmn2r86, Gm18755, Pisd-ps1, Gm12735, Eif4enif1, Rnf185, 8430429K09Rik, Selenom, ENSMUSG00000084310, ENSMUSG00000098503, ENSMUSG00000098948, ENSMUSG00000084077, Rnf215, Sf3a1, Ccdc157, Gm11959,
Gm11960, Ascc2, Emid1, Kremen1, Mrps24, Ube2d-ps, Gck, Ddx56, ENSMUSG00000079988, Wap, Gm11979, ENSMUSG00000086584, Gm22156, Gm12008, Gm12011, Plek, ENSMUSG00000082099, Gm12016, Gm28401, Gm23386, ENSMUSG00000084362, Gm12045, Rpl15-ps1, ENSMUSG00000077621, Zrsr1,
1700061J23Rik, Sanbr, Gm12665, Gm24255, ENSMUSG00000086439, Mir6372, ENSMUSG00000082243, Gm12082, Gm23109, Prorsd1, ENSMUSG00000085165, Mtif2, Gm12092, ENSMUSG00000083917, Gm22588, Gm29237, Acyp2, Stc2, Gm12111, Npm1, Ranbp17, Dock2, ENSMUSG00000064577, Wwc1, ENSMUSG00000081112,
Gabrg2, Gabra1, Gm12153, Gm12155, Sft2d1rt, Med7, Gm12175, Gm12182, Gm12187, Or2y1b, Or2y1d, Or2y1c, Or2y1, Flt4, Gm12192, ENSMUSG00000092894, Mapk9, Mrnip, ENSMUSG00000085564, Grm6, ENSMUSG00000093734, Rmnd5b, N4bp3, D930048N14Rik, Sar1b,
ENSMUSG00000058073, Mir6920, Kif3a, A430108G06Rik, Carinh, Slc22a4, Acsl6, ENSMUSG00000082503, Anxa6, Ccdc69, Slc36a1os, Glra1, Mfap3, Fam114a2, Galnt10, 4933424L21Rik, Larp1, Gemin5, Or2t48, Obscn, Iba57, 2310033P09Rik, ENSMUSG00000072898, Wnt3a, Snap47,
Jmjd4, Zfp867, Med9, Med9os, ENSMUSG00000083016, Gm12272, Gm12276, Pigl, Trpv2, Snord49b, 2410006H16Rik, ENSMUSG00000084020, Gm10428, ENSMUSG00000086677, Gm12289, ENSMUSG00000086490, Pirt, Myh8, Dhrs7c, Stx8, Cfap52, Mir6406, Pik3r5, Ccdc42, Rangrf,
Tmem88, Kdm6bos, Kdm6b, Dnah2, Efnb3, ENSMUSG00000084708, Gm25835, Tnfsfm13, Tnfsf12, Slc35g3, Zbtb4, Acap1, Mir324, Bacc1, Pld2, ENSMUSG00000072768, Eno3, Slc13a5, ENSMUSG00000086951, ENSMUSG00000084599, Ggt6, Ctns, Shpk, Gm44665, Gm44638,
Pafah1b1, Gm24211, Gm22733, Gm28180, Serpinf1, Wdr81, Pitpna, Rph3al, Gm12341, Tmigd1, Nsrp1, Mir423, ENSMUSG00000081924, Sez6, Dhrs13, Dhrs13os, Flot2, Poldip2, Vma12, D11Bhm181e, Ksr1, AU040972, Mir193a, Rhot1, Rhbdl3,
Tmem98, Gm11417, Gm11426, Slfn5, Slfn9, ENSMUSG00000098995, ENSMUSG00000111713, Slfnlnc, Rpl9-ps1, Tada2a, Lhx1os, Usp32, ENSMUSG00000087779, Tbx2, 2610027K06Rik, ENSMUSG00000069785, ENSMUSG00000088230, Mir21a, ENSMUSG00000084796, ENSMUSG00000108634, Ccdc182, Gm11493, Gm525, Pctp, Mmd,
Gm22762, ENSMUSG00000093113, Epn3, Lrrc59, H1f9, Phb1, Phospho1, Calcoco2, Mir10a, Hoxb3, Hoxb2, ENSMUSG00000087117, Osbpl7, Gm11574, Mir6927, Cwc25, Snora21, Arl5c, ENSMUSG00000098992, Gm22059, Gjd3, Krt10, Krtap3-3, Krtap4-25, Krtap4-16,
Krt35, Krt15, Krt19, Krt9, Krt14, Gm11597, Krt17, Hap1, Ghdc, Cavin1, Mir6928, Psmc3ip, ENSMUSG00000092762, Ezh1, Ifi35, Meox1, ENSMUSG00000081677, Meioc, Ccdc43, Dnaaf19, ENSMUSG00000110636, Gm11659, ENSMUSG00000080694, Marchf10, Gh,
ENSMUSG00000088400, ENSMUSG00000093133, ENSMUSG00000081360, Gm11656, Gm11658, Abca8a, Gm11675, ENSMUSG00000081088, ENSMUSG00000085324, ENSMUSG00000078251, Slc39a11, Cog1, ENSMUSG00000085844, 4932435O22Rik, Cd300lf, Rab37, Otop2, Hid1, Mif4gd, Tsen54, Caskin2, Myo15b, Erln, Galr2, Rps11-ps2,
Sphk1, Snord1a, Snord1b, St6galnac1, ENSMUSG00000098792, Gm11733, Gm34418, Gm11734, Gm11724, Syngr2, Gm20708, ENSMUSG00000085434, Tha1, Gm11737, Usp36, Cant1, ENSMUSG00000085059, Enpp7, Tbc1d16, Eif4a3, Rnf213, Gm47846, Nploc4, Mcrip1, Npb,
Cbr2, Gm11792, Tex19.2, Foxk2, Fn3krp, Gm9077, ENSMUSG00000118499, Dtnb, Dnmt3a, 2900045O20Rik, Pfn4, Fam228b, Gm9139, Ldah, Gm48075, Sdc1, ENSMUSG00000096940, ENSMUSG00000042976, Gm48793, Rad51ap2, Gm47822, ENSMUSG00000089047, Gm34637, Ddx1, ENSMUSG00000075760,
Gm17915, Gm48558, Gm48140, E2f6, Slc66a3, Pdia6, Nol10, ENSMUSG00000114024, Gm48398, Gm49370, Gm40847, ENSMUSG00000113957, Gm21989, ENSMUSG00000116627, Gm20535, Gm47385, Gm47437, 9030624G23Rik, ENSMUSG00000112975, Grhl1, ENSMUSG00000066553, Gm48895, ENSMUSG00000113669, Gm47713, Gm47733,
Rnf144a, Mir6538, ENSMUSG00000113616, Mir6937, 2310016D03Rik, Gm25408, Gm48809, ENSMUSG00000112569, 5430401H09Rik, ENSMUSG00000112865, ENSMUSG00000112171, Gm47937, Gm48237, Gm48264, ENSMUSG00000114090, Agr2, Ube2frt, ENSMUSG00000091007, Gm47030, Gm48508, Gm48587, Gm34304, 1810007C17Rik, Prkd1, Nubpl,
Gm47431, Egln3, Gm46328, Gm6218, Mettl28, ENSMUSG00000112348, Brms1l, C87198, Gm24233, Gm4806, Togaram1, Gm25970, Mis18bp1, ENSMUSG00000113531, Gm48060, Gm47491, Gm47518, Gm24499, Dnaaf2, Pole2, Gm47545, Map4k5, Sav1, ENSMUSG00000113572, 4930404H11Rik,
ENSMUSG00000114028, Six6, Gm38170, Six1, Gm48653, Gm34016, Gm8075, ENSMUSG00000066457, Sertad4b-ps, Sgpp1, Mir5101, Ppp1r36, Mir5135, AI463170, ENSMUSG00000111932, Plek2, Pigh, Arg2, Gm47765, Gm48242, ENSMUSG00000102029, Gm47748, Acot6, Ptgr2, Fam161b,
Coq6, Syndig1l, Gm17193, Rps6kl1, ENSMUSG00000113249, Flvcr2, Ttll5, Erg28, ENSMUSG00000113089, Eif1ad7, Adck1, Gm5655, Dio2, Gm26512, Gm18500, ENSMUSG00000064972, ENSMUSG00000112590, ENSMUSG00000113927, Spata7, ENSMUSG00000113102, Gm47132, 1700064M15Rik, ENSMUSG00000112999, Gm49703, Gm48585,
Gm53034, Gm36756, ENSMUSG00000114113, Chga, Itpk1, Ubr7, Gm45777, Gm47260, Ddx24, Gm18501, Serpina3g, Gm24334, Gsc, ENSMUSG00000114826, Gm49732, Gm2721, ENSMUSG00000114181, D430019H16Rik, ENSMUSG00000113535, Gm47796, Gm19554, Gm16087, Cyp46a1, Eml1, ENSMUSG00000112981,
Wars1, Wdr25, Begain, Gm9661, ENSMUSG00000112940, 3110009F21Rik, Zfp839, ENSMUSG00000091498, ENSMUSG00000097081, Tnfaip2, Gm48286, Coa8, Bag5, Zfyve21, Xrcc3, Kif26a, Mir6939, ENSMUSG00000103898, Mir6941, Jag2, Pacs2, Tex22, Ighd3-2, Ighv5-2, ENSMUSG00000094198,
ENSMUSG00000104593, ENSMUSG00000076731, ENSMUSG00000105737, Gm18341, Ighv1-76, ENSMUSG00000099907, Tmem196, Asb13, ENSMUSG00000110055, Gm46401, Gm47514, Gm47548, ENSMUSG00000114195, ENSMUSG00000113241, Gtpbp4, ENSMUSG00000113543, Gm48890, Gm48889, Gm48871, Gm48888, Gm47021, Ero1b, Gpr137b-ps, Gm48544, Gm26129,
ENSMUSG00000077802, Gm32526, Gm26645, ENSMUSG00000087872, Gm48503, Gm48624, Gm48754, Yae1d1, Gm47661, Trgc3, Sfrp4, Gm47606, Gm19154, Gpr141, Elmo1, Gm47727, Or2ad1, Vmn1r191, Vmn1r192, ENSMUSG00000084038, Vmn1r199, Vmn1r-ps107, ENSMUSG00000114527, Vmn1r217, Vmn1r219,
ENSMUSG00000114811, Vmn1r222, 4930557F10Rik, 4930586N03Rik, Hfe, H2bc1, H2ac1, ENSMUSG00000105874, Carmil1, Aldh5a1, ENSMUSG00000086448, Nrsn1, LOC118568034, Prl6a1, Prl2a1, ENSMUSG00000113216, Mboat1, Gm23206, Exoc2, ENSMUSG00000056257, Gm11376, ENSMUSG00000085620, ENSMUSG00000087220, Gm25186, Gm48073,
Mylk4, Gm47662, Gm11383, Slc22a23, Gm8231, Gm40910, Gm48626, Gm48694, Lyrm4, Gm48766, ENSMUSG00000114851, F13a1, Gm29458, Gm47734, Rreb1, Gm26688, Mak, Elovl2, Gm48570, Gm15809, Tbc1d7, Gm47683, ENSMUSG00000112983, Gm34084, Gm34276,
Gmpr, Stmnd1, Dek, ENSMUSG00000114681, Gm48581, ENSMUSG00000114959, Gm37238, Fam120a, Wnk2, Aspn, LOC139441153, Nxnl2, Diras2, Syk, Auh, Gm2762, ENSMUSG00000113982, Higd2a, Nop16, Tspan17, Unc5a, Prelid1, Pfn3, Pitx1, Gm25148,
Gm48176, Ntrk2, ENSMUSG00000021557, ENSMUSG00000114526, Golm1, 4921517D22Rik, Spata31d1a, A530065N20Rik, Gm48396, ENSMUSG00000080666, Ctsj, ENSMUSG00000096212, ENSMUSG00000113626, Gm48228, ENSMUSG00000113690, Gm3604, ENSMUSG00000095876, Gm16132, Gm47424, Gm46424, Gm7712, Gm47191, Gm4935, Cntnap3, ENSMUSG00000114179,
ENSMUSG00000113513, ENSMUSG00000114327, Rsl1, Zfp595, Zfp459, Gm48894, BC048507, Gm48424, Gm17108, Ube2ql1, ENSMUSG00000113909, 8030423J24Rik, Irx1, Gm47902, Clptm1l, Trip13, Brd9, Zdhhc11, ENSMUSG00000113274, Exoc3, Lrrc14b, Zfp72, Gm47470, ENSMUSG00000086743, Ell2,
ENSMUSG00000114125, Gm48302, ENSMUSG00000081816, Rfesd, ENSMUSG00000114366, Gpr150, ENSMUSG00000114522, ENSMUSG00000096005, Gm24635, Gm46388, Gm4211, ENSMUSG00000114836, Polr3g, Mblac2, 2810049E08Rik, ENSMUSG00000114379, Gm17750, Ccnh, Gm37641, Gm18265, Gm47520, Gm18518, Bhmt, Wdr41, Gm48420,
Pde8b, Iqgap2, Gm24032, Ankdd1b, Gm48133, Gm48139, Gm48580, Plp2rt, Enc1, Gm48070, ENSMUSG00000114348, Gm18134, ENSMUSG00000062461, Serf1, Smn1, Gm18601, Gtf2h2, Ocln, ENSMUSG00000114332, Rad17, ENSMUSG00000052293, ENSMUSG00000078941, Ccdc125, Gm47533, Gm54655,
Gm47007, ENSMUSG00000114717, Gm47008, ENSMUSG00000114846, Cd180, ENSMUSG00000084860, Htr1a, Ercc8, Ndufaf2, ENSMUSG00000098836, ENSMUSG00000099323, Gm48534, Gm15288, Mier3, Map3k1, Gm15326, ENSMUSG00000114536, Il6st, Il31ra, Gm47040, Mocs2, Isl1, Gm18945, Gm48265, Gm9602,
LOC139441152, Gm21560, Gm3667, Gm3727, Gm8396, Abhd6, Rpp14, Gm8416, Gm48370, Gm48439, Gm48602, Gm48515, Gm25964, Gm11100, ENSMUSG00000114574, ENSMUSG00000114676, Lrrc3b, B230110C06Rik, Ngly1, Nr1d2, ENSMUSG00000035129, Gm6122, Gm21738, ENSMUSG00000114947, Gm2237,
D14Ertd670e, Gm48395, Kcnk16, Mrps16, Anxa7, ENSMUSG00000095087, Camk2g, Gm30108, Comtd1, A430057M04Rik, Kcnma1, Gm56724, 4930572O13Rik, Gm18215, Ccdc66, Gm35164, Gm48006, Dcp1a, ENSMUSG00000114553, Sfmbt1, Mustn1, Glt8d1, Spcs1, Eaf1, Mettl6,
ENSMUSG00000115120, Gm7734, Gm49129, Gm24998, Gprin2, Glud1, Shld2, Gm19016, Gm17940, Rgr, Gm18834, Gm48028, Gm48134, ENSMUSG00000114544, Gm17153, Gm8127, Gm9732, ENSMUSG00000115354, ENSMUSG00000115521, Ptger2, Gm17173, Gm49194, Ero1a, Fermt2, 4930527F14Rik,
Gm41144, Gm15222, Gm15221, ENSMUSG00000061510, Mir378c, Gm18811, Gm8353, Gm48986, ENSMUSG00000115571, 4930538L07Rik, Gm49303, Gm6498, Gm49120, ENSMUSG00000087754, Rpl19-ps3, Or4k15, Or4k2, Or4n4b, Or11g2, Pip4p1, Rnase9, ENSMUSG00000115280, LOC118568150, Gm49076, Arhgef40,
Snord8, Gm43766, Trav5-1, Trav6-2, Trav6-4, Trav21-dv12, Traj27, ENSMUSG00000096030, Rem2, Mir6948, Slc7a8, Gm17428, Myh7, Ap1g2, Jph4, Carmil3, Adcy4, Nfatc4, Mcpt1, Gm16973, Zmym5, Gm48906, Gja3, Gm8971, Eef1akmt1,
1700039M10Rik, Ska3, Mrpl57, ENSMUSG00000075288, Mtmr6, Ebpl, Spryd7, ENSMUSG00000098626, Gm37820, Gm26969, Gm4131, Gm24625, Ctsb, Kif13b, Gm48299, Elp3, Nuggc, Esco2, ENSMUSG00000068165, Adam2, Ephx2, Adra1a, Cdca2, Adam28, Nkx3-1,
R3hcc1, ENSMUSG00000114316, Ppp3cc, Fgf17, Mlnr-ps, Lrch1, Gm49200, Snora31, Gm25517, Serp2, Ccdc122, Lacc1, Enox1, Dnajc15, Dgkh, Gm49063, ENSMUSG00000115720, Dach1, Gm27034, ENSMUSG00000100172, ENSMUSG00000092668, Rbm26, ENSMUSG00000092664, Gm48971, Slitrk6,
Dct, Sox21os1, ENSMUSG00000115515, Gm20167, ENSMUSG00000115146, Ipo5, Ubac2, ENSMUSG00000102112, Zic5, ENSMUSG00000115652, Pcca, Gm49294, Gm49297, Nalcn, Itgbl1, Btf3-ps4, Fgf14, Ghr, Prkaa1, Ptger4, ENSMUSG00000098565, Gm7666, Gm38282, Gm49206, Gm21973,
Brix1, Rad1, ENSMUSG00000115151, Amacr, Adamts12, 1700047G03Rik, ENSMUSG00000115356, Gm49126, Gm41276, Gm49161, Gm49178, Cdh12, Gm38234, ENSMUSG00000115261, Marchf11, Gm49265, ENSMUSG00000115337, ENSMUSG00000115012, Gm49296, ENSMUSG00000068964, Gm49285, Snord123, Sdc2, 4930592A05Rik, Cox6c,
Gm49262, ENSMUSG00000115537, Gm49263, ENSMUSG00000093021, ENSMUSG00000084316, Gm35167, Atp6v1c1, Dcstamp, Gm16294, Gm49526, Gm49524, ENSMUSG00000097232, Gm49438, Gm18531, Rspo2, Gm19235, Gm2267, Gm23530, Eif3h, Med30, Gm23200, Gm7566, Gm5215, Gm49036, Dscc1,
Sntb1, Sack1a, Rnf139, Gm49356, Washc5, Nsmce2, Gm19510, 4933412E24Rik, Lratd2, Gm20740, Gm41336, Gsdmcl2, ENSMUSG00000092454, Gm49409, Mir30d, Gm37296, ENSMUSG00000093387, Gm28020, Chrac1, Dennd3, ENSMUSG00000099958, Lynx1, Cyp11b1, Gm28069, Gm28113,
Gm28114, Zc3h3, Gm9568, Gsdmd, Naprt, ENSMUSG00000116120, BC024139, Cyc1, Mir6954, ENSMUSG00000116145, C030006K11Rik, Commd5, ENSMUSG00000095245, Gm8233, Gm18911, Gm49410, Cyth4, ENSMUSG00000116260, Lgals2, ENSMUSG00000084864, Pdxp, ENSMUSG00000116287, Sox10, Gm10863, Pick1,
Gm49486, Lgals1-ps2, Dnal4, Cbx7, Pdgfb, ENSMUSG00000088219, Tab1, Mief1, Atf4, A430088P11Rik, Adsl, Slc25a17, ENSMUSG00000091492, Rbx1, Gm49406, Gm17597, Tob2, Gm49476, Gm5805, Snu13, Gm49489, Septin3, Cyp2d22, ENSMUSG00000075517, Cyp2d26,
Nfam1, ENSMUSG00000049414, Mcat, Ttll12, Pnpla5, Prr5, Gm23517, Trmu, Gm49548, Cerk, ENSMUSG00000086424, Gm49469, Tafa5, Tubgcp6, Mir6958, ENSMUSG00000078847, Gm15383, Slc2a13, Muc19, Gm23129, Nell2, Rpl10a-ps3, Rapgef3os1, Or8s16, Or8s8,
Lalba, Or11m3, Olfr278-ps1, Fkbp11, Gm49449, Gm8973, Troap, Gm34284, Gm25999, Gm49458, Prpf40b, Gm49478, Nckap5l, Aqp5, Aqp6, Racgap1, Gm17058, ENSMUSG00000115912, Krt86, ENSMUSG00000116132, Krt6a, ENSMUSG00000105236, Gm9918, Gm10337, Npff,
Gm25141, ENSMUSG00000036305, Nfe2, Gm49509, Or2c1, Crebbp, Vasn, Coro7, Ppl, ENSMUSG00000087168, Gm49549, Gm25805, ENSMUSG00000088543, ENSMUSG00000116274, Cpped1, Gm38619, Pla2g10os, ENSMUSG00000098652, Gm15868, Clxn, Mzt2, ENSMUSG00000077350, Pkp2, Mapk1, Ube2l3,
ENSMUSG00000088993, ENSMUSG00000116936, Klhl22, Mir185, Tango2, Comt, Tbx1, Gm49601, 2510002D24Rik, Gm28539, Or2aj6, A930003A15Rik, ENSMUSG00000099233, Vwa5b2, Psmd2, 1300002E11Rik, Gm30505, Kng2, Snord2, Gm49624, Masp1, Gm45338, Sst, Gm49518, Gm46545,
Gm4521, Gm24928, P3h2, Gm49636, Gm26834, Gm20040, ENSMUSG00000116570, ENSMUSG00000087605, Gm536, Rnf168, Dynlt2b, Osbpl11, Gm15657, Gm23518, Pdia5, ENSMUSG00000052192, Gm49728, ENSMUSG00000116728, ENSMUSG00000116816, ENSMUSG00000094639, Ildr1, ENSMUSG00000095851, Gm49567, Fstl1, ENSMUSG00000084602,
Cfap91, Timmdc1, Poglut1, Mir6540, Rmp64, Gtpbp8, Cd200, ENSMUSG00000118485, Gm22576, Gm18694, ENSMUSG00000116706, Gm29686, Pcnp, Gm22422, ENSMUSG00000104456, Dcbld2, ENSMUSG00000086827, St3gal6, Gm49701, Or5ac25, 1700022E09Rik, Crybg3, ENSMUSG00000089685, Gm24164, Epha3,
ENSMUSG00000116811, Htr1f, Gm9584, Speer2, Gm49656, Gm22797, Robo1, 4930500H12Rik, Gm26307, Gm49671, Gm38071, Gm11146, Gm37311, ENSMUSG00000102267, Gm25916, 4930478L05Rik, ENSMUSG00000116923, 4930553E22Rik, Gm26153, Gm25896, Gm24891, Krtap13-1, Krtap21-1, Gm49710, Mis18a,
Gm21970, Dnajc28, Son, Mrps6, Mir802, Gm49961, ENSMUSG00000076304, Gm31641, Ets2, ENSMUSG00000085884, ENSMUSG00000117324, C2cd2, 4930517M08Rik, ENSMUSG00000101133, Ldhal6b, ENSMUSG00000116691, Gm2808, C87487, ENSMUSG00000089907, ENSMUSG00000104466, Gm24794, ENSMUSG00000117061, Mas1, ENSMUSG00000093998, ENSMUSG00000095132,
Dact2, Gm34510, Smoc2, ENSMUSG00000116614, Fpr3, Gm49753, Vmn1r224, Vmn1r230, Vmn1r-ps144, Vmn1r-ps149, Zfp53, Zfp983, ENSMUSG00000117070, Zfp995, Zfp943, Zfp942, ENSMUSG00000099397, Gm9772, ENSMUSG00000117234, Gm49951, Gm18214, Vmn2r-ps133, ENSMUSG00000109027, Pkmyt1, Kremen2,
9530082P21Rik, Mir5125, Prss41, Prss32, Kctd5, Atp6v0c, Abca17, ENSMUSG00000080342, Nherf2, Zfp598, Rnf151, Rpl3l, Meiob, Tmem204, Cacna1h, Tekt4, ENSMUSG00000117437, 4930541O19Rik, Gm50312, Gm5836, Gng13, Mir6966, Stub1, Capn15, 1700022N22Rik,
Gm16580, Nkx2-5, ENSMUSG00000098586, Phf1, Gm50328, Mir7214, Mir7217, Gm49795, Gm49773, Smim29, ENSMUSG00000116884, ENSMUSG00000117263, Def6, ENSMUSG00000002250, Rpl10a, Gm49889, Clpsl2, Srpk1, Gm49864, ENSMUSG00000087693, Pxt1, Gm16195, ENSMUSG00000117592, Tmem217b, Tbc1d22bos,
Mir7667, Mdga1, Gm50226, Btbd9, Gm50240, Gm50244, Dnah8, 1700097N02Rik, Glp1r, Ndufv3, ENSMUSG00000117818, U2af1, Gm30571, Gm17572, Rrp1b, Pdxk-ps, Akap8, Gm17948, Gm50046, Zfp563, Zfp414, Pram1, Kank3, Ndufa7, Rps28,
ENSMUSG00000092571, B3galt4, Rps18, Vps52, H2-K2, ENSMUSG00000092383, Gm50336, Psmb8, H2-Ab1, Tsbp1, ENSMUSG00000082103, Pbx2, Tnxb, C4a, Mir6972, C2, Zbtb12, Msh5, Lst1, Atp6v1g2, Nfkbil1, H2-D1, H2-Q4, ENSMUSG00000079505, ENSMUSG00000092409,
Vars2, Ier3, Flot1, Gm20508, H2-T24, Gm20530, Rpp21, Trim40, ENSMUSG00000092239, 2410137M14Rik, H2-M5, Mog, Or2h2, Or1o4, ENSMUSG00000095858, ENSMUSG00000095603, Or1o11, H2-M2, ENSMUSG00000109188, Or2y3, Gm49843, ENSMUSG00000117302, Esp4, Crisp2, Gm49855,
Adgrf4, Enpp5, ENSMUSG00000117217, Mymx, Vegfa, Mrps18a, Mad2l1bp, Dlk2, Ptcra, Prph2, Gm50461, Gm20517, Bysl, Med20, Frs3, Gm21981, Pgc, n-R5s28, Gm15556, Treml2, Daam2, Kif6, Rftn1, Sult1c2-ps1, ENSMUSG00000117006,
Gm49919, 1700025K24Rik, Zfp119a, Shd, Sh3gl1, Plin5, Sema6b, A230051N06Rik, Arrdc5, Rpl36, Crb3, Tubb4a, Gm49842, Efna5, Fbxl17, Man2a1, Gm49866, ENSMUSG00000094158, Gm49937, Gm49939, Gm18961, Gm49942, ENSMUSG00000073374, ENSMUSG00000097154, Gm49904,
Wdr43, ENSMUSG00000117637, Ypel5, Gm25406, E330032C10Rik, Gm49875, Gm49877, Gm31645, Gm26749, Gm6276, Gm4710, Gm50028, Crim1, ENSMUSG00000117648, Fez2, Gm18649, Prkd3, Rmdn2, ENSMUSG00000117394, Atl2, Hnrnpll, Gm10190, C230072F16Rik, Gm50042, Slc8a1,
ENSMUSG00000094390, C430042M11Rik, Gm19696, ENSMUSG00000117393, Thada, 4930500A05Rik, ENSMUSG00000099159, Prkce, Epas1, Atp6v1e2, ENSMUSG00000095035, ENSMUSG00000117486, Kcnk12, ENSMUSG00000117351, Gm50056, Lhcgr, Fshr, ENSMUSG00000092706, ENSMUSG00000073367, 4930480K15Rik, Gm49988, ENSMUSG00000117433, ENSMUSG00000117582, ENSMUSG00000117565, Gm26682,
Gm34804, ENSMUSG00000117519, Wac, Ccny, ENSMUSG00000088996, Gm23350, Snrpd1, Mib1, Gm49968, Ankrd29, Ttc39c, Gm7599, Gm53018, ENSMUSG00000053740, Taf4b, Gm10036, Gm22470, Dsc1, Dsg2, Garem1, Gm22495, Zscan30, Zfp35, Mocos, ENSMUSG00000117473,
Pik3c3, Syt4, ENSMUSG00000097363, Camk4, ENSMUSG00000097710, Gm50265, ENSMUSG00000088059, Mir1949, Snora74a, ENSMUSG00000104863, Prob1, Dnajc18, Cxxc5, Pfdn1, Sra1, Apbb3, Pcdha10, Pcdhac1, Pcdhb2, Pcdhb5, Pcdhb6, Pcdhb17, Pcdhb18, Pcdhb20, ENSMUSG00000104225,
Pcdhgb2, Pcdhgc5, Fchsd1, ENSMUSG00000089983, Gm23205, Gm50349, Gm19100, ENSMUSG00000083766, Fgf1, Gm50396, ENSMUSG00000099024, Jakmip2, Gm43425, Gm50263, Ythdc2, Ccdc112, ENSMUSG00000117429, Arl14epl, Commd10, ENSMUSG00000117588, Gm5095, ENSMUSG00000117765, Srfbp1, Zfp474, 1700034E13Rik,
Gm37337, Gm8614, Mir1258, Marchf3, Prrc1, Gm26038, Gm19519, Adamts19, Minar2, Mir5107, Slc6a7, Hmgxb3, Ppargc1b, Gm25834, Gm37774, Gm36368, Gm50104, Atp8b1, ENSMUSG00000095778, Ccbe1, Gm9926, Gm24679, Gm36092, Gm50165, Gnal,
Tubb6, Seh1l, Gm26910, Mir7219, ENSMUSG00000117811, Mir145b, ENSMUSG00000110211, Gm26438, 9030625G05Rik, Mir6358, Ier3ip1, ENSMUSG00000117732, Siglec15, Gm50178, Gm50195, Kcng2, Gm41790, Nfatc1, Gm47273, Gm27239, Gm50424, Gm50414, Gm30593, Zfp236, ENSMUSG00000118333,
ENSMUSG00000088143, ENSMUSG00000118225, ENSMUSG00000118152, Gm50384, ENSMUSG00000109923, Lrp5, ENSMUSG00000082848, Gm50383, Tcirg1, Unc93b1, Ndufv1, Gstp2, Cabp2, Cdk2ap2, Pitpnm1, Rad9a, Gm30082, Pold4, ENSMUSG00000117718, Rhod, A930001C03Rik, Ccs, Ccdc87, Gm54420, Cnih2,
ENSMUSG00000117710, ENSMUSG00000117845, Fibp, Efemp2, Snx32, Scyl1, Mrpl49, Fau, Gpha2, Ehd1, Gm14963, Nrxn2, Prdx5, Trmt112, Catsperz, ENSMUSG00000088680, Gm17227, Mark2, ENSMUSG00000095690, Lgals12, Snord22, Nxf1, Eml3, Rom1, Ahnak,
Gm50345, Sdhaf2, Cpsf7, Gm50205, Tmem138, Cyb561a3, Slc15a3, ENSMUSG00000118027, Ccdc86, ENSMUSG00000101264, Gm6501, Ms4a19, Ms4a14, Ms4a6d, ENSMUSG00000088598, Mrpl16, Or10v9, Or4d10, Or4d10c, Or5a1, ENSMUSG00000108889, Or5an1b, Or5a3, Gm4952, Gm15962,
Or9q2, Or9i14, ENSMUSG00000057990, Gm50362, Vps13a, ENSMUSG00000046388, Gm50276, Gcnt1, Gm50181, Nmrk1, 1500015L24Rik, Tmc1, Gm22506, ENSMUSG00000098739, Smc5, ENSMUSG00000096249, Gm50422, Gm50308, Pip5k1b, Pgm5, Dmrt3, 2610016A17Rik, Gm35438, Vldlr, Pum3,
Gm20407, ENSMUSG00000117788, Gm28228, Glis3, Slc1a1, ENSMUSG00000117964, Mlana, Ranbp6, Rpl31-ps20, Prkg1, Gm50210, ENSMUSG00000037603, Gm50120, Gm50239, Ifit1bl1, Ankrd1, Gm38345, Lgi1, Plce1, Cyp2c65, ENSMUSG00000117793, Opalin, Mir8091, Rrp12, Hoga1,
Loxl4, ENSMUSG00000117880, ENSMUSG00000092250, Cyp2c23, Bloc1s2, Pkd2l1, Scd4, Sec31b, Ndufb8, Hif1an, Pax2, Gm20395, Mrpl43, Twnk, Tlx1, Tlx1os, Fbxw4, Kcnip2, Elovl3, Fbxl15, Borcs7, As3mt, Ina, Neurl1a, Gm50339,
Gm19557, Gm50282, ENSMUSG00000089004, Rpl31-ps18, Gm50329, Mir6407, 1700054A03Rik, Gm10197, Smndc1, ENSMUSG00000117768, Gm16298, Gm50272, Plekhs1, Afap1l2, Gm50271, Gfra1, Mir3086, ENSMUSG00000110210, ENSMUSG00000053117, Prdx3, Gm6020, Meig1, Gm13183, Bend7, ENSMUSG00000086670,
ENSMUSG00000080820, ENSMUSG00000085818, Gm13384, ENSMUSG00000062319, Gm26478, Gm37520, Gm13293, 8030442B05Rik, Itga8, E030013I19Rik, Rsu1, Gm13270, Hacd1, Stam, Stamos, ENSMUSG00000083305, ENSMUSG00000087086, Malrd1, Gm13330, A930004D18Rik, Spag6, Gm3363, ENSMUSG00000109733, Gm13344, ENSMUSG00000056329,
ENSMUSG00000084625, Gm14441, Gm38309, Spopl, Hnmt, Gm37703, Rnf224, Ndor1, Tmem203, Dpp7, Ptgds, C8g, Fbxw5, Edf1, Phpt1, Tmem141, ENSMUSG00000087612, ENSMUSG00000076364, F730016J06Rik, Rpsa-ps9, Barhl1, Ntng2, 6530402F18Rik, Slc27a4, ENSMUSG00000098794,
Crat, Prrx2, BC005624, Usp20, Ass1, Exosc2, Nup214, Mir3154, Mir199b, Pip5kl1, ENSMUSG00000075405, Cdk9, Mir2861, Mir3960, Tor2a, ENSMUSG00000085397, Lrsam1, Rpl12, Snora65, Gm13537, Ralgps1, ENSMUSG00000085463, ENSMUSG00000089596, Pbx3, ENSMUSG00000083233,
Gm13419, Traf1, Or1j11, Or12k7, Or7c74, Lhx2, Nek6, Nr5a1, Gm13511, Gm13504, Mir6336, Arhgap15, Gm13475, Gm13479, Gm13481, ENSMUSG00000083449, 1700057H21Rik, Gm23505, Gm13494, Gm13495, Stam2, ENSMUSG00000083287, Rprm, Kcnj3, Mir195b,
Gm13533, Acvr1c, Acvr1, Upp2, Ccdc148, Dapl1, Wdsub1, ENSMUSG00000087181, Cd302, ENSMUSG00000086578, Gm13581, Gm13565, Gm13590, ENSMUSG00000085029, Gm13604, B3galt1, Gm38236, Nostrin, Gm13614, Klhl41, ENSMUSG00000083007, Klhl23, Gm13625, Mettl5, Ubr3,
Tlk1, Metap1d, Rapgef4, 8430437L04Rik, Ola1, Sp9, Gm13703, Gpr155, ENSMUSG00000087176, Gm13640, ENSMUSG00000089015, Agps, Ift70a2, Cyct, Ttn, ENSMUSG00000105724, ENSMUSG00000084087, Gm13649, Itga4, ENSMUSG00000088194, ENSMUSG00000082666, Gm13680, ENSMUSG00000081801, Fam171b, Gm13711,
Ube2l6, Rtn4rl2, Prg2, ENSMUSG00000111597, Or9g8, Or5al5, Or8u9, Or8k22, Olfr1060-ps1, Or8k38, Or5t9, Or8h9, Or8h10, Or5j1, Or5aq1b, Or10ag53, Or10ag2, Or5w10, Gm13744, Or5w11, Or5w14, Or5d16, Or5d14, Or5d36, ENSMUSG00000084405,
Or5d46, Or4ac1-ps1, Or4c102, Or4c103, Or4c105, Or4c11, Or4c107, Or4c121, Or4c122, Or4c15b, Or4c1, Or4a39, Or4a70, Or4a71, Or4a72, ENSMUSG00000111071, ENSMUSG00000080977, Gm13776, ENSMUSG00000087018, ENSMUSG00000081730, Slc35c1, 4631405J19Rik, Prdm11, Tspan18, Mir7001,
Ext2, ENSMUSG00000084906, Commd9, ENSMUSG00000065683, Gm13874, A930006I01Rik, Elf5, ENSMUSG00000083495, ENSMUSG00000076233, Fbxo3, 4931422A03Rik, ENSMUSG00000087473, Ccdc73, 4930527A07Rik, ENSMUSG00000093363, Gm14014, Arl14ep, Gm13900, Gm13924, Gm13932, Or4k36, Or4k37, Gm13922, Or4f58, ENSMUSG00000096764,
Chrm5, Scg5, Aqr, D330050G23Rik, Mir674, Gm25189, Thbs1, Ankrd63, Disp2, ENSMUSG00000084802, ENSMUSG00000081413, Rmdn3, Rpap1, Pla2g4e, ENSMUSG00000087555, Map1a, Gm14978, Gm22953, Trim69, Spata5l1, Fbn1, Cep152, Eid1, Secisbp2l, Sppl2a,
Blvra, Mal, Acoxl, Gm14010, Gm14011, Mir6339, ENSMUSG00000074804, Nop56, ENSMUSG00000077004, Mrps26, 4930473A02Rik, Oxt, Gm11037, ENSMUSG00000082044, ENSMUSG00000081652, Smox, ENSMUSG00000086831, Gm14052, Gm14051, 4921508D12Rik, Chgb, Fermt1, Plcb4, ENSMUSG00000085383, Pak5,
Gm56451, Gm28214, ENSMUSG00000085640, Macrod2, ENSMUSG00000083274, Kif16b, Snx5, Mgme1, Ovol2, ENSMUSG00000084837, Sec23b, Crnkl1, Pax1dt, 9030622O22Rik, Gzf1, ENSMUSG00000074737, ENSMUSG00000083964, Acss1, E130215H24Rik, Gm28450, Entpd6, Fkbp1a, ENSMUSG00000087433, Mir1953, Scrt2,
Tbc1d20, Gm14164, Zcchc3, Foxs1, Hck, Kif3b, ENSMUSG00000083732, ENSMUSG00000084897, Ahcy, ENSMUSG00000109877, Map1lc3a, ENSMUSG00000085010, Mmp24os1, Sack1c, Phf20, Norad, Epb41l1, Aar2, Platr27, Gm25407, Tti1, Bpi, Gm14201, Actr5, Gm11446,
Ptprt, 9430021M05Rik, Mybl2, Gdap1l1, Fitm2, Svs6, Dbndd2, Pigt, Dnttip1, Wfdc3, Snx21, Spata25, Zfp335, Zfp335os, Mmp9, Slc12a5, Gm14397, Gm14437, Eya2, ENSMUSG00000089145, Cse1l, Gm17096, B4galt5, ENSMUSG00000082687, ENSMUSG00000085914,
A530013C23Rik, Gm14321, Pard6b, Gm25214, Zfp64, Gm14260, Gm11011, Ctcfl, ENSMUSG00000087382, Nelfcd, ENSMUSG00000082765, Cdh4, Hrh3, Lama5, B230312C02Rik, Col9a3, ENSMUSG00000074507, Ptk6, Gmeb2, Rtel1, Gm52976, Zgpat, Arfrp1, Tcea2, Rgs19
